Muscle hypotonia
Homo sapiens, DisGeNET, curated associations

UMLS: C0026827
Class: Finding

Associated genes (17):
- LETM1 (leucine zipper and EF-hand containing transmembrane protein 1): score 0.40; CTD; 1 papers
- MECP2 (methyl-CpG binding protein 2): score 0.40; CTD; 1 papers
- NSD2 (nuclear receptor binding SET domain protein 2): score 0.40; GENOMICS_ENGLAND; 1 papers
- MSL3 (MSL complex subunit 3): score 0.40; GENOMICS_ENGLAND; 1 papers
- RRM2B (ribonucleotide reductase regulatory TP53 inducible subunit M2B): score 0.40; CTD; 1 papers
- KANSL1 (KAT8 regulatory NSL complex subunit 1): score 0.40; CTD; 2 papers
- ABAT (4-aminobutyrate aminotransferase): score 0.30; CTD; 1 papers
- NUDT2 (nudix hydrolase 2): score 0.30; GENOMICS_ENGLAND; 1 papers
- DDC (dopa decarboxylase): score 0.30; GENOMICS_ENGLAND; 1 papers
- LSS (lanosterol synthase): score 0.30; GENOMICS_ENGLAND; 1 papers
- PAX7 (paired box 7): score 0.30; GENOMICS_ENGLAND; 1 papers
- PPP2CA (protein phosphatase 2 catalytic subunit alpha): score 0.30; GENOMICS_ENGLAND; 1 papers
- INTS1 (integrator complex subunit 1): score 0.30; GENOMICS_ENGLAND; 1 papers
- ASCC1 (activating signal cointegrator 1 complex subunit 1): score 0.30; GENOMICS_ENGLAND; 1 papers
- P4HTM (prolyl 4-hydroxylase, transmembrane): score 0.30; GENOMICS_ENGLAND; 1 papers
- CHST14 (carbohydrate sulfotransferase 14): score 0.30; CTD; 1 papers
- RALGAPA1 (Ral GTPase activating protein catalytic subunit alpha 1): score 0.30; GENOMICS_ENGLAND; 1 papers
